Structure: sagittal suture
Species: Mus musculus
Database: Alliance of Genome Resources curated wild-type expression
Identifier: EMAPA:19224
Parent terms: is a cranial suture
Aspect: anatomical structure

Genes expressed here (9):
- Fgf18 (fibroblast growth factor 18): (TS25, RNA in situ) PMID:11900978
- Six1 (sine oculis-related homeobox 1): (TS26, knock-in reporter) PMID:33436522
- Fgf20 (fibroblast growth factor 20): (TS25, RNA in situ) PMID:11900978
- Bmp4 (bone morphogenetic protein 4): (TS25, RNA in situ) PMID:10467942
- Gsk3b (glycogen synthase kinase 3 beta): (TS28, knock-in reporter) PMID:23185619
- Nell1 (NEL-like 1): (TS27, immunohistochemistry) PMID:25376942; (TS28, immunohistochemistry) PMID:25376942; 1 more
- Gsk3a (glycogen synthase kinase 3 alpha): (TS28, knock-in reporter) PMID:23185619
- Msx2 (msh homeobox 2): (TS25, RNA in situ) PMID:10467942
- Bcl11b (B cell leukemia/lymphoma 11B): (TS26, immunohistochemistry) PMID:25511173
